Organism: Rattus norvegicus
Source: Gene Ontology annotations
Aspect: molecular function
Evidence codes: EXP inferred from experiment; IEA electronic annotation; ISO sequence orthology

Genes annotated directly (2):
- Mthfd2l: enables, EXP PMID:24733394; IEA
- Mthfd2: enables, IEA; ISO

GO term: methylenetetrahydrofolate dehydrogenase (NAD+) activity
Catalysis of the reaction: (6R)-5,10-methylene-5,6,7,8-tetrahydrofolate + NAD+ = (6R)-5,10-methenyltetrahydrofolate + NADH.
Identifier: GO:0004487
Parent terms: is a oxidoreductase activity, acting on the CH-NH group of donors, NAD or NADP as acceptor
